GO Biological Process Annotations 2015
Organism: Homo sapiens
Source: Harmonizome

PNP (inosine catabolic process; The chemical reactions and pathways resulting in the breakdown of inosine, hypoxanthine riboside, a nucleoside found free but not in combination in nucleic acids except in the anticodons of some tRNAs. (Gene Ontology, GO_0006148))
CD55, DLG1, IL4, SLC11A1 (t cell cytokine production; Any process that contributes to cytokine production by a T cell. (Gene Ontology, GO_0002369))
KDF1, SFN, TP63 (regulation of epidermal cell division; Any process that modulates the frequency, rate or extent of the physical partitioning and separation of an epidermal cell into daughter cells. An epidermal cell is any of the cells that make up the epidermis. (Gene Ontology, GO_0010482))
DISP1 (signal maturation; Any process leading to the attainment of the full functional capacity of a signal. A signal is a physical entity or change in state that is used to transfer information to trigger a response, and is functional when it can activate a receptor. (Gene Ontology, GO_0035638))
DOLK (dolichyl monophosphate biosynthetic process; The chemical reactions and pathways resulting in the formation of dolichyl diphosphate, a phosphorylated dolichol derivative. (Gene Ontology, GO_0043048))
CTSG, ELANE, NCF1, TREM1, TUSC2 (neutrophil mediated killing of symbiont cell; The directed killing of a symbiont target cell by a neutrophil. (Gene Ontology, GO_0070943))
F2RL1, FOXP1 (chemokine (c-c motif) ligand 2 secretion; The regulated release of chemokine (C-C motif) ligand 2 (CCL2) from a cell. (Gene Ontology, GO_0035926))
PRKCD (positive regulation of glucosylceramide catabolic process; Any process that activates or increases the frequency, rate or extent of glucosylceramide catabolic process. (Gene Ontology, GO_2000753))
BECN2, GPRASP1 (g-protein coupled receptor catabolic process; The chemical reactions and pathways resulting in the breakdown of a G-protein coupled receptor. (Gene Ontology, GO_1990172))
GAS6, GPLD1 (hematopoietic stem cell migration; The orderly movement of a hematopoietic stem cell from one site to another. A hematopoietic stem cell is a cell from which all cells of the lymphoid and myeloid lineages develop, including blood cells and cells of the immune system. (Gene Ontology, GO_0035701))
ELF4, IL15 (nk t cell proliferation; The expansion of a NK T cell population by cell division. (Gene Ontology, GO_0001866))
MAP2K4, MAP2K6, MAP2K7 (response to sorbitol; Any process that results in a change in state or activity of a cell or an organism (in terms of movement, secretion, enzyme production, gene expression, etc.) as a result of a sorbitol stimulus. (Gene Ontology, GO_0072708))
GAS6 (regulation of oligodendrocyte apoptotic process; Any process that modulates the frequency, rate or extent of oligodendrocyte apoptotic process. (Gene Ontology, GO_1900141))
SAMD8, SGMS1, SGMS2, SPTLC1, SPTLC2 (sphingomyelin biosynthetic process; The chemical reactions and pathways resulting in the formation of sphingomyelin, N-acyl-4-sphingenyl-1-O-phosphorylcholine. (Gene Ontology, GO_0006686))
ADIPOQ, GAS6 (regulation of renal albumin absorption; Any process that modulates the frequency, rate or extent of renal albumin absorption. (Gene Ontology, GO_2000532))
DHDH (d-xylose catabolic process; The chemical reactions and pathways resulting in the breakdown of D-xylose, a naturally occurring plant polysaccharide. (Gene Ontology, GO_0042843))
TLR1, TLR2 (cellular response to triacyl bacterial lipopeptide; Any process that results in a change in state or activity of a cell (in terms of movement, secretion, enzyme production, gene expression, etc.) as a result of a triacylated bacterial lipopeptide stimulus. (Gene Ontology, GO_0071727))
HNF1A (renal glucose absorption; A renal system process in which glucose is taken up from the collecting ducts and proximal and distal loops of the nephron. In non-mammalian species, absorption may occur in related structures. (Gene Ontology, GO_0035623))
DNAJC6, GAK, HSPA8 (clathrin coat disassembly; The disaggregation of a clathrin coat into its constituent components; results in stripping or removing the clathrin coat from clathrin-coated vesicles (CCV) before fusing with their targets. CVVs transport cargo from plasma membrane and trans-Golgi to the endosomal system. (Gene Ontology, GO_0072318))
PBX3 (posterior compartment specification; The process involved in the specification of cell identity in the posterior compartments of the segmented embryo. (Gene Ontology, GO_0007388))
COG4 (golgi vesicle prefusion complex stabilization; The binding of specific proteins to the t-SNARE/v-SNARE/SNAP25 complex, by which the Golgi vesicle prefusion complex is stabilized. (Gene Ontology, GO_0048213))
SLC11A1 (nitrite transport; The directed movement of nitrite into, out of or within a cell, or between cells, by means of some agent such as a transporter or pore. (Gene Ontology, GO_0015707))
AMHR2 (anti-mullerian hormone signaling pathway; A series of molecular signals initiated by the binding of anti-Mullerian hormone to its receptor on the surface of a target cell, and ending with regulation of a downstream cellular process, e.g. transcription. (Gene Ontology, GO_1990262))
LTBP3 (regulation of mesenchymal stem cell proliferation; Any process that modulates the frequency, rate or extent of mesenchymal stem cell proliferation. (Gene Ontology, GO_1902460))
ASCL2, DICER1, RNF10, SKI (negative regulation of schwann cell proliferation; Any process that decreases the frequency or extent of the multiplication or reproduction of Schwann cells, resulting in the expansion of their population. Schwann cells are a type of glial cell in the peripheral nervous system. (Gene Ontology, GO_0010626))
CFLAR (skeletal myofibril assembly; The process whose specific outcome is the progression of the skeletal myofibril over time, from its formation to the mature structure. A skeletal myofibril is a myofibril specific to skeletal muscle cells. (Gene Ontology, GO_0014866))
F2RL1 (negative regulation of chemokine secretion; Any process that decreases the rate, frequency or extent of chemokine secretion, the regulated release of chemokines from a cell. (Gene Ontology, GO_0090198))
PRDM9, UBE2B (positive regulation of reciprocal meiotic recombination; Any process that increases the frequency, rate or extent of recombination during meiosis. Reciprocal meiotic recombination is the cell cycle process in which double strand breaks are formed and repaired through a double Holliday junction intermediate. (Gene Ontology, GO_0010845))
TBX1 (mesenchymal cell apoptotic process; Any apoptotic process in a mesenchymal cell. A mesenchymal cell is a loosely associated cell that is part of the connective tissue in an organism. Mesenchymal cells give rise to more mature connective tissue cell types. (Gene Ontology, GO_0097152))
CAD, DHODH, UMPS ('de novo' ump biosynthetic process; The chemical reactions and pathways resulting in the formation of UMP, uridine monophosphate, starting with the synthesis of (S)-dihydroorotate from bicarbonate; UMP biosynthesis may either occur via reduction by quinone, NAD(+) or oxygen. (Gene Ontology, GO_0044205))
